microRNA set: MBNL2
Species: Homo sapiens
Database: miEAA, NPInter mature

microRNAs (222):
hsa-miR-101-3p, hsa-miR-103a-2-5p, hsa-miR-105-3p, hsa-miR-10a-3p, hsa-miR-10b-3p, hsa-miR-1197, hsa-miR-1200, hsa-miR-1205, hsa-miR-1207-3p, hsa-miR-124-3p, hsa-miR-1246, hsa-miR-1248, hsa-miR-1262, hsa-miR-1265, hsa-miR-1267, hsa-miR-1270, hsa-miR-1271-5p, hsa-miR-1276, hsa-miR-1278, hsa-miR-128-3p, hsa-miR-1283, hsa-miR-1284, hsa-miR-1286, hsa-miR-129-2-3p, hsa-miR-1293,
hsa-miR-132-3p, hsa-miR-1323, hsa-miR-135b-3p, hsa-miR-136-3p, hsa-miR-137-3p, hsa-miR-139-3p, hsa-miR-142-3p, hsa-miR-143-3p, hsa-miR-144-3p, hsa-miR-145-3p, hsa-miR-1468-5p, hsa-miR-148b-3p, hsa-miR-151a-3p, hsa-miR-155-3p, hsa-miR-15a-3p, hsa-miR-15b-3p, hsa-miR-16-1-3p, hsa-miR-16-2-3p, hsa-miR-17-3p, hsa-miR-182-3p, hsa-miR-183-3p, hsa-miR-186-3p, hsa-miR-1910-5p, hsa-miR-1912-3p, hsa-miR-194-5p,
hsa-miR-195-3p, hsa-miR-196a-3p, hsa-miR-196b-3p, hsa-miR-19a-3p, hsa-miR-19b-1-5p, hsa-miR-19b-2-5p, hsa-miR-200b-3p, hsa-miR-200c-3p, hsa-miR-203a-3p, hsa-miR-205-3p, hsa-miR-2052, hsa-miR-2054, hsa-miR-21-3p, hsa-miR-212-3p, hsa-miR-214-3p, hsa-miR-218-1-3p, hsa-miR-224-3p, hsa-miR-2355-5p, hsa-miR-27a-3p, hsa-miR-27b-3p, hsa-miR-29a-3p, hsa-miR-300, hsa-miR-302a-3p, hsa-miR-302b-3p, hsa-miR-302c-3p,
hsa-miR-302d-3p, hsa-miR-302e, hsa-miR-3065-3p, hsa-miR-30a-3p, hsa-miR-30b-3p, hsa-miR-30c-1-3p, hsa-miR-30c-2-3p, hsa-miR-30d-3p, hsa-miR-30e-3p, hsa-miR-3128, hsa-miR-3145-3p, hsa-miR-3148, hsa-miR-3163, hsa-miR-3164, hsa-miR-3173-3p, hsa-miR-3183, hsa-miR-3189-3p, hsa-miR-32-3p, hsa-miR-323a-3p, hsa-miR-325, hsa-miR-330-3p, hsa-miR-331-3p, hsa-miR-338-3p, hsa-miR-33a-3p, hsa-miR-33b-3p,
hsa-miR-340-3p, hsa-miR-34a-3p, hsa-miR-34b-3p, hsa-miR-34c-3p, hsa-miR-361-3p, hsa-miR-362-3p, hsa-miR-367-3p, hsa-miR-369-3p, hsa-miR-371a-3p, hsa-miR-372-3p, hsa-miR-373-3p, hsa-miR-374b-3p, hsa-miR-376a-5p, hsa-miR-378a-3p, hsa-miR-378b, hsa-miR-378c, hsa-miR-381-3p, hsa-miR-382-3p, hsa-miR-384, hsa-miR-410-3p, hsa-miR-422a, hsa-miR-424-3p, hsa-miR-4251, hsa-miR-4261, hsa-miR-4266,
hsa-miR-4272, hsa-miR-4275, hsa-miR-4276, hsa-miR-4279, hsa-miR-4282, hsa-miR-429, hsa-miR-4307, hsa-miR-431-3p, hsa-miR-432-3p, hsa-miR-4324, hsa-miR-4328, hsa-miR-4330, hsa-miR-449a, hsa-miR-449b-3p, hsa-miR-450a-5p, hsa-miR-452-3p, hsa-miR-466, hsa-miR-483-3p, hsa-miR-493-3p, hsa-miR-494-3p, hsa-miR-495-3p, hsa-miR-497-3p, hsa-miR-499a-3p, hsa-miR-500a-3p, hsa-miR-500b-5p,
hsa-miR-501-3p, hsa-miR-504-5p, hsa-miR-505-3p, hsa-miR-509-3p, hsa-miR-511-5p, hsa-miR-513b-5p, hsa-miR-516a-3p, hsa-miR-516b-3p, hsa-miR-520c-3p, hsa-miR-520d-3p, hsa-miR-522-3p, hsa-miR-524-3p, hsa-miR-539-5p, hsa-miR-541-3p, hsa-miR-544a, hsa-miR-545-3p, hsa-miR-548a-3p, hsa-miR-548a-5p, hsa-miR-548b-3p, hsa-miR-548c-3p, hsa-miR-548d-3p, hsa-miR-548e-3p, hsa-miR-548f-3p, hsa-miR-548h-5p, hsa-miR-548i,
hsa-miR-548j-5p, hsa-miR-548k, hsa-miR-548n, hsa-miR-548o-3p, hsa-miR-548p, hsa-miR-548s, hsa-miR-548t-5p, hsa-miR-548w, hsa-miR-548x-3p, hsa-miR-551b-3p, hsa-miR-559, hsa-miR-577, hsa-miR-579-3p, hsa-miR-590-3p, hsa-miR-595, hsa-miR-599, hsa-miR-605-5p, hsa-miR-606, hsa-miR-607, hsa-miR-616-3p, hsa-miR-620, hsa-miR-628-3p, hsa-miR-636, hsa-miR-641, hsa-miR-646,
hsa-miR-653-5p, hsa-miR-654-3p, hsa-miR-655-3p, hsa-miR-656-3p, hsa-miR-664a-3p, hsa-miR-6838-5p, hsa-miR-7-1-3p, hsa-miR-7-2-3p, hsa-miR-770-5p, hsa-miR-802, hsa-miR-873-5p, hsa-miR-888-3p, hsa-miR-889-3p, hsa-miR-891a-5p, hsa-miR-892b, hsa-miR-921, hsa-miR-92a-1-5p, hsa-miR-93-3p, hsa-miR-943, hsa-miR-944, hsa-miR-95-3p, hsa-miR-96-3p
